# posterior dorsal histoblast nest abdominal 2

Organism: Drosophila melanogaster
Source: FlyBase phenotype annotations (phenotypic class, or the anatomical structure affected)

Bilaterally-paired histoblast nest found in the epidermis of abdominal segment 2. This nest is found in a posterior dorsal position and contains approximately 6 cells.

Genes whose perturbation gives this phenotype (1):
- Egfr (Epidermal growth factor receptor): Egfr<top-CA> PMID:28306127; Egfr<f7> PMID:28306127

Identifier: FBbt:00001811
Parent terms: is a posterior dorsal histoblast nest abdominal; part of larval abdominal segment 2
